# box H/ACA snoRNA binding

Organism: Sus scrofa
Source: Gene Ontology annotations
Aspect: molecular function
Evidence codes: IBA biological aspect of ancestor; IEA electronic annotation

Binding to a box H/ACA small nucleolar RNA.

Genes annotated directly (5):
- A0A287B0N5: enables, IBA
- DKC1 (dyskerin pseudouridine synthase 1): enables, IEA
- NOP10 (NOP10 ribonucleoprotein): enables, IEA
- NHP2 (NHP2 ribonucleoprotein): enables, IBA
- GAR1 (GAR1 ribonucleoprotein): enables, IBA; IEA

Identifier: GO:0034513
Parent terms: is a snoRNA binding
